Transcription factor: ZNF790 (zinc finger protein 790)
Species: Homo sapiens
Database: ChEA3 tissue library, breast
Content: genes co-expressed with the factor in samples of this tissue

Co-expressed genes (300):
RBFOX3 AL360294.1 C9orf85 ZNF16 OR52B2 PLEKHD1 RABL2B INKA2 RP11-158L12.2 KRTAP9-3 RP11-758H6.1 HNRNPA1P40 DKKL1 HNRNPA1P69 KRTAP10-10 IGHV2OR16-5 MED15P7 OTOG CA15P1 RFPL3 ZP3 CCDC149 FAM220BP KCNK16 OR52A1
NUTM1 FEM1AP4 RP11-478B9.3 GAMTP2 RP11-224O19.5 FLYWCH1P1 LLNLF-136C3.1 KRT18P4 AKR1D1P1 RP11-615I2.3 RP11-434C1.5 AC090505.5 MRPS33P3 MED15P6 AC007136.1 MTND2P20 TECTB AC073091.2 RP4-593A12.1 RP11-359P18.5 TAAR5 SOST RP11-544H14.1 PRAMEF26 AF121897.4
NEK4P2 MIPEPP1 MTCYBP10 OLIG3 MYCLP2 GGT3P CEACAMP5 EXOSC3P2 OR5B3 PRDX3P3 TMEM97P2 OR6C4 AC069154.4 ABC9-43961700F1.1 P2RX6 RP11-88L20.1 CCNB1IP1P1 RP11-278L15.4 AC009014.3 RP11-575G13.3 GPHA2 KRTAP9-2 SIGLEC11 RP11-48O20.5 AKR1B1P6
RP11-118D22.3 CDK20 RP11-638O6.1 AC073150.6 RP11-278L15.3 AC007908.1 GGTLC5P ELOCP32 MTND4P21 CTD-2343P13.1 ATOH1 ZNF526 ESCO1 RP4-614C10.1 TMEM273 RP4-810F7.1 CCL17 RP5-1059H15.1 RP11-385M4.3 GGTLC4P RP11-427E4.1 RP11-21G20.4 STRC AC004987.10 TBC1D22A
MTHFD2P4 RP11-98L5.5 LINC02694 RPS12P15 CTC-327F10.1 RP11-98P2.1 MAGEB5 UNC93B6 IGHV3OR16-16 QRSL1P2 CTD-2336O2.2 HOXB1 ARL5AP2 RP11-12A20.4 GSTA5 GPR61 ANKRD63 RPL7P25 OR51R1P AL133247.3 ANKS6 FEM1AP2 DCAF13P3 RP11-366M4.18 HYAL6P
REXO1L3P CTD-2315A10.2 IGKV2OR2-1 MTND4P25 RP11-986E7.2 RP4-753D5.3 PRAMEF11 GOLGA2P1 DNAJB3P RP11-138A23.1 SPATA31C2 RP4-663N10.3 KRTAP12-3 RP11-295B17.6 CCDC187 CES4A ELOCP30 STRCP1 AKR1B10P1 TEX56P RP11-365D9.1 GLI1 HMGB4 GPN2 TRBV6-4
VAX2 RP11-228G3.1 RP11-144A16.5 RP3-486D24.1 PRPH OR4R3P RCC2P7 RFPL3S TP53TG3GP BPIFA4P RP11-740D6.3 CDIPTOSP RP11-265D19.7 AC005077.5 OR5AK3P NUP210P1 ACCS GGT8P OR8B12 PIP5K1P2 CTD-2008P7.7 NME1P1 RP11-813B8.2 CICP13 CCNT2P1
MTND5P23 PHB1P2 RAB9BP1 ZNF587P1 MTND6P10 RAET1M CCDC140 RP11-428F18.2 OR1P1 KRTAP9-8 RPS11P6 JADE2 GUCY2GP CFC1B RNF113B PRDM15 FEM1AP1 UNGP1 MROH3P YRDCP2 RP11-191L9.5 RCC2P5 RP11-249C24.12 PHKBP1 C19orf84
LILRP1 RNF138P2 HAUS8 ZNF346 ARGFXP1 RP3-474G15.1 MTHFD1P1 RP11-272M24.2 C1orf94 HCN4 SLC25A53 OR51I1 AF003529.2 ZNF214 BNIP3P2 OR10AF1P PTPRVP RP11-505K9.3 RP11-344L13.1 LRRC66 RPL5P16 PHB1P14 CFL1P7 RP11-507J18.1 RP11-841C19.4
SATL1 RP3-455E7.1 IL31RA GRAMD4P1 GOLGA8S OR5AL1 RP4-609E1.2 IGHVIII-67-4 SPATA22 FSD1 ACER1 EIF2AP4 RP6-186E3.1 SEMA4F TUBB8P5 RP11-96K14.1 STKLD1 KIAA1614 OR10J6P SNX18P23 BCLAF1P1 KRT18P61 KLF8 FRG1HP OR7E4P
AC074117.13 SPDYE19P CCL24 CSTP2 AC009541.1 GAS2L2 FGF22 CDC20P1 RP13-580B18.2 C2CD4D NPC1L1 OR7E8P ZSCAN10 GTF3AP6 OR51E1 ZNF705G ANKRD33 OR10N1P GS1-259H13.13 UBE3AP2 KLF18 FAR2 TPTE2 RP11-12A20.13 AC213203.1
LL0XNC01-16G2.1 SLC6A17 GDF5-AS1 PRAMEF17 GGTLC3 ZNF19 ZNF713 KRT18P24 GPR3 AL928654.7 DDX39BP2 RPL23AP54 RP11-468N14.10 IGHV1OR15-2 LGALS17A RPEP5 TESPA1 OR10J5 RILP CRHR2 RP11-534I8.1 RP11-34E5.4 KCNN3 OR4K16P FAM153A
